KNSTRN
Homo sapiens, miEAA, NPInter mature

microRNAs (2):
- hsa-miR-212-5p
- hsa-miR-132-3p
